Organism: Gallus gallus
Source: Gene Ontology annotations
Aspect: biological process
Evidence codes: IEA electronic annotation

Genes annotated directly (2):
- TSHR (thyroid stimulating hormone receptor): involved in, IEA
- NPPC (natriuretic peptide C): involved in, IEA

Further genes annotated to more specific terms (1):
SLC5A5

GO term: cellular response to glycoprotein
Any process that results in a change in state or activity of a cell (in terms of movement, secretion, enzyme production, gene expression, etc.) as a result of a glycoprotein stimulus.
Identifier: GO:1904588
Synonyms: cellular response to glycoproteins
Parent terms: is a cellular response to oxygen-containing compound; is a response to glycoprotein
Child terms with annotated genes: cellular response to Thyroid stimulating hormone (1)
